negative regulation of single-species biofilm formation on inanimate substrate
Escherichia coli K-12, Gene Ontology annotations

Any process that stops, prevents or reduces the frequency, rate or extent of single-species biofilm formation on inanimate substrate.

Identifier: GO:1900232
Synonyms: down regulation of single-species biofilm formation on inanimate substrate; down-regulation of single-species biofilm formation on inanimate substrate; downregulation of single-species biofilm formation on inanimate substrate
Parent terms: is a negative regulation of single-species biofilm formation; is a regulation of single-species biofilm formation on inanimate substrate
Regulates: negatively regulates single-species biofilm formation on inanimate substrate
Aspect: biological process
Evidence codes: IMP mutant phenotype

Genes annotated directly (4):
- cnu (H-NS- and StpA-binding protein): acts upstream of or within, IMP PMID:21255333
- glgS (surface composition regulator): acts upstream of or within, IMP PMID:23537328
- H-NS: acts upstream of or within, IMP PMID:28470798
- ybjN (protein YbjN): involved in, IMP PMID:21980417
